UBE2E3 (Homo sapiens): relations recorded in curated interaction databases

UBE2E3 interacts with ACVR1 (BIND/HPRD) [PMID 15761153]; ANKRD20A12P (IntAct) [PMID 19549727]; ARID3A (BioGRID) [PMID 15017387]; ARIH2 (IntAct/BioGRID) [PMID 19549727]; ARK2C (IntAct/BioGRID) [PMID 19690564]; ARRDC1 (IntAct) [PMID 19549727]; ARRDC3 (IntAct/BioGRID) [PMID 32296183]; ASXL2 (BioGRID) [PMID 30349006]; ATXN1 (IntAct/BioGRID/HPRD) [PMID 16713569, 32814053]; AUP1 (IntAct) [PMID 19549727]; BARD1 (BioGRID) [PMID 21965653]; BMERB1 (BioGRID) [PMID 33961781]; BRCA1 (BioGRID) [PMID 17873885, 19712108, 21965653]; BRD4 (BioGRID) [PMID 32416067]; CADPS2 (IntAct/BioGRID) [PMID 19690564]; CBL (BioGRID) [PMID 31120930]; CCDC121 (IntAct/BioGRID) [PMID 26186194, 28514442]; CEP192 (IntAct) [PMID 19549727]; CHFR (IntAct/BioGRID) [PMID 19549727, 32296183]; CHUK (HPRD) [PMID 9409737]; CNOT4 (IntAct/BioGRID/HPRD) [PMID 11823428, 15001359, 19690564]; CSNK2A2 (IntAct/BioGRID) [PMID 28514442, 33961781]; CUL1 (BioGRID) [PMID 19256485]; CUL3 (BioGRID) [PMID 19256485]; CUL4A (BioGRID) [PMID 19256485].
UBE2E3 interacts with DAZAP2 (IntAct/BioGRID) [PMID 32296183]; DDA1 (BioGRID) [PMID 17452440]; DDB1 (BioGRID) [PMID 17452440]; DET1 (IntAct/BioGRID) [PMID 17452440, 28514442, 33961781]; DTL (BioGRID) [PMID 21628527]; DTX3 (IntAct/BioGRID) [PMID 19549727]; DTX3L (IntAct/BioGRID) [PMID 19549727]; DZIP3 (IntAct/BioGRID) [PMID 19549727]; EEF1A1 (IntAct) [PMID 19549727]; ETV5 (IntAct/BioGRID) [PMID 26186194, 28514442]; FBRS (IntAct/BioGRID) [PMID 28514442]; FBXO25 (IntAct/BioGRID) [PMID 26186194, 28514442]; FSD1 (BioGRID) [PMID 26186194, 33961781]; HERC4 (BioGRID) [PMID 22496338]; HERC5 (IntAct/BioGRID) [PMID 19549727, 35671810]; HMGB1 (IntAct/BioGRID) [PMID 31694235]; HNRNPL (BioGRID) [PMID 28611215]; HSPA8 (BioGRID) [PMID 32687490]; HSPB1 (IntAct) [PMID 32814053]; HTT (IntAct/BioGRID) [PMID 23275563]; HUWE1 (IntAct) [PMID 19549727]; IPO11 (BioGRID) [PMID 15545318]; ITCH (BioGRID) [PMID 22496338]; KAT6A (BioGRID) [PMID 30349006]; KIF1B (IntAct) [PMID 32814053].
UBE2E3 interacts with KLHL42 (BioGRID) [PMID 19256485]; LSM8 (IntAct) [PMID 19549727]; MAGOH (IntAct) [PMID 19549727]; MARCHF5 (BioGRID) [PMID 16936636]; MDM2 (BioGRID) [PMID 21965653, 24980433, 30017913]; MID1 (IntAct/BioGRID) [PMID 19549727, 21143188, 25416956, 31515488, 32296183]; MID2 (IntAct/BioGRID) [PMID 21143188, 32296183]; MKRN3 (IntAct/BioGRID) [PMID 19549727]; MUL1 (IntAct/BioGRID) [PMID 19690564, 25224329, 32005965]; NAALAD2 (HPRD) [PMID 11809816]; NEDD4L (BioGRID) [PMID 22496338, 23695783, 28972136]; NFE2L2 (BioGRID) [PMID 20484052]; NFKBIA (HPRD) [PMID 9409737]; NKD2 (BioGRID) [PMID 26186194, 33961781]; OTUB1 (IntAct/BioGRID) [PMID 26752685, 28514442, 32296183, 33961781]; PCGF3 (IntAct/BioGRID) [PMID 28514442, 33961781]; PECR (IntAct/BioGRID) [PMID 28514442, 33961781]; PGPEP1 (IntAct/BioGRID) [PMID 32296183]; PICK1 (IntAct/BioGRID) [PMID 32296183]; PJA1 (BioGRID) [PMID 21461837]; PKDREJ (HPRD) [PMID 15017387]; PRKN (BioGRID) [PMID 24647965]; PRPS1 (IntAct) [PMID 32814053]; RANGAP1 (BioGRID) [PMID 9920803]; RBX1 (BioGRID) [PMID 17452440].
UBE2E3 interacts with RC3H2 (BioGRID) [PMID 26489670]; RCBTB1 (BioGRID) [PMID 19256485]; RCBTB2 (IntAct/BioGRID) [PMID 19256485, 28514442, 33961781]; RDH12 (IntAct/BioGRID) [PMID 26186194, 28514442, 33961781]; RFWD3 (IntAct/BioGRID) [PMID 19549727]; RING1 (IntAct/BioGRID) [PMID 19549727]; RMND5B (IntAct/BioGRID) [PMID 19690564]; RNF10 (IntAct/BioGRID) [PMID 19549727, 28514442, 33961781]; RNF11 (IntAct/BioGRID) [PMID 19549727, 32814053]; RNF111 (IntAct/BioGRID) [PMID 19549727, 19690564]; RNF114 (IntAct/BioGRID) [PMID 19549727]; RNF115 (IntAct/BioGRID) [PMID 19690564, 32296183]; RNF126 (BioGRID) [PMID 32296183]; RNF13 (IntAct/BioGRID) [PMID 19690564]; RNF130 (IntAct/BioGRID) [PMID 19690564]; RNF14 (IntAct/BioGRID) [PMID 11322894, 19549727]; RNF150 (IntAct/BioGRID) [PMID 19690564]; RNF166 (IntAct/BioGRID) [PMID 19549727]; RNF167 (IntAct/BioGRID) [PMID 19690564, 23414517, 33650289]; RNF181 (IntAct/BioGRID) [PMID 19690564]; RNF185 (IntAct/BioGRID) [PMID 19549727, 25416956, 31515488, 32296183]; RNF2 (IntAct/BioGRID) [PMID 19549727, 32296183]; RNF220 (IntAct/BioGRID) [PMID 19549727, 28514442, 33961781]; RNF25 (IntAct/BioGRID) [PMID 19549727, 19690564, 24901938, 26475854, 28514442, 33961781]; RNF31 (BioGRID) [PMID 30017913].
UBE2E3 interacts with RNF4 (IntAct/BioGRID) [PMID 19549727, 25960396]; RNF43 (IntAct/BioGRID) [PMID 19690564]; RNF5 (BIND/IntAct/BioGRID/HPRD) [PMID 14667819, 15545318, 19549727, 25416956, 31515488, 32296183]; RNF8 (BioGRID/HPRD) [PMID 11322894]; RPL14 (IntAct) [PMID 19549727]; RPS27A (IntAct) [PMID 19549727]; SAE1 (HPRD) [PMID 10187858]; SIAH1 (BioGRID) [PMID 11389839]; SPOP (BioGRID) [PMID 19256485]; SPRY2 (BioGRID) [PMID 26186194]; STUB1 (BioGRID) [PMID 21518764, 34057440, 36027913]; TARDBP (BioGRID) [PMID 24825905]; TBL1X (BioGRID) [PMID 18202150]; TBL1XR1 (BioGRID) [PMID 18202150]; TGFBR1 (BIND/HPRD) [PMID 15761153]; TOPORS (IntAct/BioGRID) [PMID 28514442, 33961781]; TRIM2 (IntAct/BioGRID) [PMID 19549727]; TRIM27 (BioGRID) [PMID 21143188]; TRIM32 (BioGRID) [PMID 21143188]; TRIM37 (BioGRID) [PMID 21143188]; TRIM38 (BioGRID) [PMID 21143188]; TRIM39 (IntAct/BioGRID) [PMID 19549727, 25416956, 31515488, 32296183]; TRIM45 (BioGRID) [PMID 21143188]; TRIM50 (IntAct/BioGRID) [PMID 21143188, 32296183]; TRIM54 (IntAct/BioGRID) [PMID 23695783, 31391242].
UBE2E3 interacts with TRIM55 (IntAct/BioGRID) [PMID 31391242]; TRIM62 (IntAct/BioGRID) [PMID 32296183]; TRIM63 (BioGRID) [PMID 23695783, 31391242]; TTC3 (BioGRID) [PMID 30696809]; TTR (IntAct) [PMID 32814053]; UBA1 (BioGRID) [PMID 17597759, 22069333, 36563856]; UBAP2L (IntAct) [PMID 19549727]; UBB (IntAct/BioGRID) [PMID 19549727, 28514442, 33961781]; UBC (BioGRID) [PMID 22496338, 34642328]; UBOX5 (HPRD) [PMID 11274149]; UBR5 (IntAct) [PMID 19549727]; UFL1 (IntAct) [PMID 19690564]; UFM1 (BioGRID) [PMID 19690564]; USP15 (IntAct/BioGRID) [PMID 28514442, 33961781]; USP7 (IntAct/BioGRID) [PMID 28514442]; WBP2 (IntAct/BioGRID) [PMID 32296183]; WFS1 (IntAct) [PMID 32814053]; WWP2 (IntAct/BioGRID) [PMID 22496338, 32296183]; ZNF746 (BioGRID) [PMID 27086851]; ZNRF1 (IntAct/BioGRID) [PMID 19549727]; ZNRF2 (BioGRID) [PMID 32265276]; ZNRF4 (IntAct/BioGRID) [PMID 19690564].